Organism: Homo sapiens
Source: Harmonizome dataset JASPAR Predicted Human Transcription Factor Targets 2025
Set type: transcription factor
Association: target gene-transcription factor associations predicted using known transcription factor binding site motifs
Measurement: association by computational motif search

Genes (2500):
GYG2, H4C15, H3C7, PRR20E, ASDURF, H2AC11, RUNDC3B, CSF2RB, PPP2R3B, ZKSCAN3, CFAP46, ENOSF1, ACTBL2, OPN1MW3, IFNA6, CLEC1B, RHOD, CENPS-CORT, DNPEP, FAM25G, SLTM, KLF18, XAGE1A, OR4K14, N4BP1,
OR10A6, CEP95, FGB, RBM3, SLC22A7, ANGEL1, ADAMTS13, SSU72L2, SSU72L1, SSU72L4, NLRP4, ARL17B, VASP, UNC45B, AKR1C1, CLEC2D, EMC10, GZMB, CRLF2, PPM1B, MYZAP, NPIPA2, CABP5, DUSP12, ZNF185,
PCED1B, SPACA7, OLR1, NLRP2B, CHGA, SMR3B, LRRC74A, MRPL37, NAT8, LBP, IL15, TRIM6-TRIM34, KRTAP6-3, RELA, TEDDM1, CCL5, RNASE7, PPIAL4E, NANOS3, CHD1L, SPAM1, MAP4K2, GOLGA1, OR5AR1, RASSF8,
FCRL6, SRRM5, LTN1, OR14A2, CYTH4, OPN4, SLAMF9, SYS1, KRTAP6-1, PSMA6, ASPSCR1, FAM236C, SLC38A1, SH3GL2, GARIN5A, POLR1B, GPR3, FGF13, NFKBIE, NOLC1, OR1M1, TCL1A, AADACL3, ASCL4, MOGAT1,
CSNK1G3, RGPD3, MAGEA10, TCEAL7, OR4C6, OR2T5, RBM14-RBM4, PRPS1L1, TET1, CRIPTO3, ANTXRL, CAPZA3, PLCZ1, IFNA14, EFCAB3, DHX34, PADI1, SPATA16, SARAF, GPR87, SCYGR10, CEP152, HECA, TMEM219, SPATA31D4,
SPATA31D3, SLC38A3, NEU2, UBE2E3, CHAMP1, ST18, PRNP, TTC12, HNRNPH2, CFAP97D2, CDC73, DCAF8L1, KLC3, NAALAD2, CD200R1L, TRAPPC8, FFAR3, UGGT2, SLC35B3, NRXN1, STATH, UBQLN3, TAF11L7, TM2D1, OR4F15,
IL9R, FRMPD2, RSL24D1, SNAPC5, LOXL2, PATE3, ABCC2, PCNX4, FAM209B, ZC3H3, OR9I1, ATAT1, RAB2B, GABARAPL1, GTPBP6, FHL5, KIR3DL3, SPATA46, TIMM10, FBF1, NRBF2, PP2D1, KRTAP5-7, TEX13D, SBSN,
NQO2, ZBED1, DHRSX, NT5C1B-RDH14, PDE4C, IQCF1, SERPINA9, RBPJ, SNW1, FMO5, NR5A2, OR4M2B, RAB11A, IL17F, KRT17, ZNF197, TMEM81, BDNF, MAGEL2, LRRC28, PRM3, CHST7, CHCHD2, NLRP1, IL26,
RNF224, RNF148, IL36G, OR2B3, LCE7A, FKBP15, CDCA3, NEK10, SLC19A1, HAL, ZNHIT1, TMEM209, AGXT, NAGPA, SFTPA2, OR6S1, KRTAP9-2, SPATA7, TDRD5, SOCS4, LGALS14, EIF1AY, SCYGR2, PSMB11, MAPK6,
CCDC70, CCDC54, SYT16, CREB3L4, VWA3A, CTAGE8, THUMPD1, DXO, LPXN, MPZ, LRRC53, PLAAT1, C1D, PMCH, SDR42E1, ATG13, ADH7, DNAJC5, DUT-AS1, ATAD1, TAC4, FSHB, CLEC2A, OR2C3, SPNS1,
CYB5B, SULT1C4, ZNF891, ZNF10, HGD, WBP2NL, SLC22A14, GALNTL6, SLC39A13-AS1, KLHL38, GPHRA, INO80B, OGT, KCTD11, CD180, SOD3, ZC2HC1B, MAGEB6, YIPF6, TNFSF8, P2RX3, MCM10, MED28, CHURC1-FNTB, TTYH1,
BPIFA3, F2RL2, H3C13, APBB3, SLC35A4, PMPCB, CDH6, PPA2, GNL3L, SAMD9L, MRPL40, SPTBN5, ZNF606-AS1, CDSN, RNF138, RNF7, CGB2, ARMCX5-GPRASP2, PRSS23, AHCYL1, ZNF226, SSU72L5, FANCL, OR56A5, SPAG4,
CYP2S1, PXDNL, RNF44, DMRTC1B, UBE2S, PMEL, GBP7, WFDC3, DNTTIP1, ADIPOR2, ASAH2, KRTAP4-9, LOC100996750, TMPRSS15, FAM170A, WSB1, CD163L1, GAPDHS, DENND2C, FSCB, RIPK1, IQCJ-SCHIP1, ANKRD22, H2AB2, EIF5AL1,
ANXA8L1, PNKD, IFNA7, ANKFN1, SYNGAP1, UGT2B15, TMEM254, IRF2-DT, CA5A, MRPL55, GLIS3, PCDHGC5, SYT14, MCL1, RUNX1, OR51E2, OR51C1, BBC3, CYP3A5, BCS1L, WDR12, NBEAL1, PCDHGA11, ISX, PPIAL4H,
ICA1, OR52N4, ANKRD20A1, HSPB7, SLC8A1, ZNF506, GKN1, TAAR9, SMARCAL1, CORO7-PAM16, CCL15, RIPK2, TAF11L11, THSD4, THOC6, PCNP, YTHDC2, SLC61A1, TRIM43, KIR2DL4, SPAG5, ZNF862, NUF2, CD101, CDH17,
PLIN2, TGFBR1, BPTF, TAS2R38, MAPKAP1, TSPYL6, IFNA10, COMMD4, CCDC59, H2BC4, CPNE8, IFNA17, SLPI, SPX, GPR4, TMEM51, ATF7IP2, TMEM247, USP47, FAM181A, NDRG4, SCGB1D1, KRTAP20-1, DEFB114, CCDC134,
OR4F17, ATP9B, OR8U3, SULT4A1, POTEI, DCUN1D1, LRRN4CL, GPATCH2L, PDCD1LG2, PTRH2, ESYT2, CFHR4, THAP3, TNFRSF11B, ZNF217, OR51A2, PTPN20, ZNF705A, SERPINA6, SNX15, OR7D2, LILRA6, GPNMB, TREML4, SULT1A2,
TRMT10A, MTTP, PVALB, CALB2, NAA15, FKBP2, CES5A, BTBD19, OR13C5, OR13C2, CMC4, SCG5, METTL13, CYP3A7-CYP3A51P, AKAP4, MAGOHB, OR8G3, KLKB1, CBLL1, SNPH, ABHD8, RTBDN, OR6K3, TRPC1, SHQ1,
CARD16, TBC1D17, ZNF24, BBX, CFAP44, SLC22A10, PRPF38B, MRGPRX4, CASP12, TTC23, TAS2R50, NRN1, XAB2, PET100, MAGEA2B, RHBDF2, VTA1, HLA-DQB2, ATP13A3, SOAT2, ZNF547, RAD51D, FNDC8, WFDC6, UBXN10,
MPP7, SP8, SHISAL1, TEX35, HFE, PPM1A, PLPBP, TAF11L14, ITIH2, IL24, DDI2, PNN, CDC14C, ZXDB, PCDHA6, TBC1D14, CAPZA2, PFKFB2, CFAP77, OR10H4, OR5K4, CRTAP, TDRD3, ZNF25, MIPEP,
CXXC1, N4BP3, P2RX7, SERTM1, KRTAP5-10, TMEM74, ADAMDEC1, PLA2G2A, LMTK2, NUP35, CNPY3, NOP56, ECM1, TMPRSS4, CYLC2, MMP12, HPS5, KRT33B, RBMXL3, LRRN3, DNALI1, SNAP25, PTMS, ARRDC4, SOD1,
ZFP91, STS, SPATA19, BBOX1, PTP4A3, TPRX2, STK38L, ATXN7L3B, URM1, PLB1, ZC3HAV1, VWA7, LARP7, DESI2, LZTS1, PILRA, ZNF705B, BNIP3L, NEU3, PTGDR, OR2T6, TEX50, MFAP4, PLAC8L1, DRAXIN,
TAS2R42, SSBP1, ZBTB21, SLC38A8, RFX1, ZNF578, KIR2DS4, ETDB, BCL2A1, OR10K1, CREB5, GCC1, FASLG, BTNL2, OR4K15, SNTN, RNF182, KIF5A, PTH1R, IBSP, VPS25, DAW1, UBE2B, CDKL3, SMPD1,
TSR2, APOA5, TCP11, NCOA1, ORM1, PECAM1, USP17L2, YTHDF3, FGFBP2, CD300LB, EQTN, MRPS35, AURKC, OR4D6, KCNV2, BCHE, RHOBTB3, ZNF367, SPATA31D1, OR7C2, DNAJC10, SIK2, SGK3, CLK4, PCDHA5,
TMPRSS11D, DNAI7, RPA3, IL32, TTF2, VTI1A, PRPF19, AMY2A, GLYAT, GUCY2C, ULBP3, CLRN1, SLC31A1, TMEM265, DDX18, CXCL11, TMEM92, AADACL2, GTSF1L, STON1-GTF2A1L, THUMPD3, SRGAP2, TOM1L1, CDK8, CYB5R2,
MGMT, TTC24, NTPCR, SLCO1B3, OR52N1, OR2Y1, NUDT19, GPR158, REXO2, SLCO1B1, LINGO1, GARIN1A, LCP2, GTF2H2C, XPNPEP2, OR4D1, PLA2G4B, OR4D2, PM20D1, GABRA2, NRAS, GAL3ST1, ARL14EPL, PRAMEF6, ATP7A,
PGK1, SPANXN1, SPTLC3, CACNA1D, VWA3B, CCM2, SPRR1B, FMC1-LUC7L2, IL31RA, DAOA, RGS2, WNT1, UBR2, BRAF, CD109, LMOD2, CSRNP3, TNIP1, HSFY2, BIN3, GTF2IRD1, ZNF831, KIR2DS2, KIR2DL3, TAS2R39,
ABCC11, ICOS, LONP1, KRTAP12-2, DIDO1, OR2F2, SPANXB1, VPS72, CPLX2, SIGLEC10, VSIG2, S100A9, HSFY1, TSPAN1, OR5AS1, FAM187B, NTS, GCLC, MMAB, MVK, RGL4, KGD4, ASAH1, HSD17B11, ZNF485,
SAXO5, PHEX, ARK2N, CD68, BLOC1S3, FABP12, ZFYVE26, SSU72, ZNF713, DISP1, EPC2, AKAP12, CCT8L2, IL33, MRC1, OSTN, LRRC43, RGPD2, NPM1, ZNF562, TAFA2, PRR23B, SPRR1A, POT1, BPNT1,
ANKRD42, EXOG, SLC2A9, KCTD18, TGIF2LY, TGIF2LX, DCSTAMP, CCL7, KRTAP19-4, ERI1, STMN4, TMIGD3, VN1R2, CNOT6, CD22, DGUOK, CCRL2, RIMBP2, GPR149, SLC26A7, SLC17A6, SLC25A23, DGKB, OR2I1, EPAS1,
FAXC, ETDC, AGR3, CSNK1G2, EDDM3B, SFI1, SCGB1D4, CCL4, HRC, FPGT-TNNI3K, CLEC7A, SLC12A5, TIMM10B, ARFIP2, TIMP1, HKDC1, SLC2A14, YAE1, NDUFS5, SETD4, SLC10A2, IGFLR1, KRT28, CNGA1, C1QTNF1,
TMA7B, USP25, PCSK6, ZNF175, SLC9A8, HOXC13, NOX3, PRDM9, RCHY1, TRIM38, ZNF660, FAR1, SERP1, TREM1, ENDOG, TRMT9B, MYH16, ALPK2, ZNF41, GMNC, FMO4, TRIM54, HIPK4, SLFN14, LIME1,
RGPD1, MYH10, PTPMT1, ITCH, LAMA4, TP53AIP1, NXPE2, DUSP3, MIA3, OR8D4, DNM3, IL2RB, OR4C5, RBM42, AZIN1, CLDN12, MAGEA3, ZNF429, OR2AJ1, CDC14A, SULT1E1, TRIM26, HYAL4, TINAGL1, SSU72L3,
CFAP45, PIK3CG, SUV39H2, MED12, GPR82, KRTAP13-3, DDX59-AS1, IFNA4, DOK1, TMPRSS11B, BIRC2, TCN1, RNF103-CHMP3, ERLN, FSTL5, GFRA1, RNASE1, UGT2B28, HLA-B, RPLP0, CDH19, DLC1, PIWIL3, OR11H6, FXYD1,
ZNF587, CCIN, NPRL2, RBM33-DT, OR4F3, AJAP1, CCL4L2, ZFAND2B, APBB1IP, TGFB2, DUSP28, OTULIN-DT, RRP15, DDHD2, CLIC5, ZDHHC9, TMEM156, BEND6, HTATIP2, SMCO2, EVI5L, PSMA8, CDC25C, ZNF334, PTPRU,
CDCA4, WASF2, PTPN13, GJD4, TMX4, KRTAP3-2, SLC23A1, PDE4A, CAVIN2, GTF2E2, BAHD1, DMAC1, ADGRG3, MOCOS, BUD13, SENP5, CXCL10, SLC9A1, NAT14, ZNF470, PSMA7, CCDC152, CNN1, NDUFA7, SLC35B4,
BBS2, FUBP3, TXNRD2, SFXN5, SERPINC1, MTHFSD, ZNF473, GIMAP1, GIMAP1-GIMAP5, CFAP144, KIF20B, TIPRL, TAFAZZIN, COX7B2, SNX10, HLA-G, APOC3, FMR1NB, PPIAL4G, SPATA31H1, WDR37, ZNF232, SYNPO2L, HPX, NOTUM,
PPIL4, CXXC5, USP48, THBS2, SYAP1, MUC22, POGLUT3, OR8B3, SLC25A36, VPS37A, OR5T3, KRTAP19-8, PZP, FAH, RAB1A, UBAP1, PRC1, TM9SF4, BAZ2A, DCDC2B, STEAP1B, KDM6A, ZNG1F, METAP2, DHX40,
PRR29, CRADD, CCDC148, PKP4, NPRL3, BPY2C, RHOBTB1, ACTL7A, PPIAL4D, NEBL, CST9L, GLT6D1, PRR30, DDX42, RAB43, PDE4D, TOX4, GJC3, SNRPG, PDE10A, MTFR2, AMOTL1, AGBL1, ZNF460, OR4S2,
FAM131A, ELF5, MAGEB6B, MLST8, BEX2, OR6C75, NAT10, SPI1, PEA15, CCN4, SULT2A1, RGS9BP, KRT31, TPBG, ACD, HBP1, MCM7, DLEC1, TSPAN6, COL4A2, PER2, TRMT61A, SLC5A9, RND3, GSPT2,
BLTP1, LDHA, RHEBL1, POLR2M, RBM15, RNF151, KRT16, CLDN19, NMBR, OARD1, OR6Q1, SCLT1, OR10W1, H2BK1, ZNF593, PCDHGA2, FAM135A, FEZ2, ARHGAP33, SLC41A2, MRLN, KRT37, ROPN1B, PPIAL4A, LRIT1,
C1QL1, IGSF8, R3HCC1, BET1, AKAP17A, DYNC2I1, DHCR7, MAN2A2, CCNI, SERPINB12, CUZD1, PLOD1, SERPINB7, HTR3D, FZR1, METTL25, NBEAL2, SLC52A1, PROK1, TMBIM4, DHX35, NME1-NME2, PODN, HOXC10, PPT1,
OR2AK2, FBRS, TMEM39A, POGLUT1, EIF6, SMIM35, ISCA1, CEP164, IDH3B, SLC11A1, BTNL9, CFC1, OR6K6, SBDS, TPRX1, NCOA4, GPR35, AGFG1, GPR85, MLXIPL, KIRREL2, TTBK1, ELL, CNOT10, CA3,
ZNF675, CFAP210, ZNF446, NIPSNAP3A, RNASE12, TTLL7, TSLP, H2AB1, HEATR6, ANGPTL3, LELP1, IZUMO1, HSD17B7, ITPRIPL1, OR13A1, TMEM41B, LCOR, SLC41A3, WDR6, SELENOP, UCHL5, MUL1, RFC5, OR1N1, MOV10L1,
STARD3NL, TLR4, MYH15, MICAL2, AGTR1, CNOT7, MTG1, CFAP251, SIAH1, FAM3D, KCNA10, MTRF1L, PYY, NAGS, NPIPA5, UGT2B10, SIGLEC7, ZNF512, ATOH8, NHLRC1, PTCD1, ATP5MF, ATP5MF-PTCD1, IQCF5, RERE,
NUFIP1, GPALPP1, H1-7, CDK5RAP2, LDHD, LY75-CD302, TAS2R43, AASDHPPT, ELOVL5, GOLGA8R, GOLGA8O, NEK1, AGAP5, EID3, GPR42, SRSF8, TRMT6, STAM, USP6, CATSPER1, TTK, PPIL1, ATF5, POMGNT1, SEC23B,
DLG1, CBY2, FUT5, METTL22, PGAP1, TBC1D3G, NOL12, OR4N4, OR4N4C, SCCPDH, C3AR1, ZNF678, SOCS5, LYSMD3, CBR4, HADH, CAPN11, BRCA2, OR8B2, IRGQ, OR7G3, OR51A4, SPACA4, MUC7, PRMT1,
DEFB103B, ETV2, PI16, TMEM150B, NPPA, KYAT1, ALLC, RLF, CAV2, KLHDC7A, NPPC, OR10A4, CCDC172, NUP107, GTF2H1, MROH7, TMEM38A, DNAH1, CFHR3, FUCA2, METTL21C, IL19, DUSP21, ABCC1, LRRC15,
STK4, ATG9B, TPSB2, SLC10A3, SNRPE, SRPX2, NLRP11, FOXR2, NCEH1, SH3BGRL, MRPL54, ATAD3A, NTRK1, SPDYE8, HEATR4, LHX4, DHRS3, NKIRAS1, OR10X1, PIP4K2C, ORC5, LRRC2, TARBP2, ACSF3, ACOX3,
TAF11L6, TFEC, MTCL3, SND1, GZMM, ZC2HC1C, KRT6A, SIGLEC11, BDKRB1, MZB1, HERC6, TMPRSS11E, NAPSA, DYNLT3, KRT39, USP1, XPOT, ARSI, PLXNA3, ACR, SLC43A3, ZC3H11C, UTP14C, PPP3CA, ABRA,
CEACAM1, CDCA7, KLF9, BDKRB2, LYRM9, CRB3, CCR6, SPDYE18, ZNF439, RNASEH2A, CALR3, SLMAP, VAMP7, PIGA, SLC17A2, GABARAP, CCDC179, CCDC167, OR4B1, TNFAIP6, CCDC149, PAGE1, ERCC1, OR5L1, IL38,
TMEM86B, TEKT5, SLC1A1, THEMIS2, REG1B, SMIM12, ARCN1, CTRB1, PRDX5, SMARCAD1, UTS2R, DYNLT4, CEP295NL, EREG, STYX, NDUFC2-KCTD14, CLDN15, RGSL1, PPP1R42, OR1J4, ZNF701, ADRA1B, ETFRF1, GGPS1, KXD1,
PHGDH, EIF3G, GGA2, TBC1D26, DLL1, SMARCB1, TOMM40, ORMDL3, PPIAP39, EFR3A, RGS21, PI15, SNX12, SMIM10, RNF128, CALHM3, CEACAM16, TMEM106C, SYP, CRX, IPO5, SLC16A12, CD37, RANBP6, PTS,
HTR3A, OR10AG1, TMEM210, EMP1, UQCRFS1, NXF1, LGMN, TNFSF11, SLC22A24, ABI3BP, PPEF2, GLI4, ZNF19, PLPP6, OR2G2, LIPJ, PCDHB7, HPGD, ARL6IP4, ANKS4B, KRTAP13-2, OR11H1, OR11H12, SPINK6, SEC24D,
LCNL1, MOGAT3, KRTAP4-8, CYP4B1, GRIPAP1, SMCO3, MIURF, TMEM270, KRTAP6-2, NPNT, CYP4A22, MRAP2, FCRLB, ABCA8, TECR, PLEKHO2, ANKEF1, ENTPD7, PLAU, FSD2, DMD, ABCG1, EIF4B, KRT32, ASB2,
TM9SF3, RFPL2, TMEM252, OR2B11, SERF1A, SERF1B, SIGLEC9, NHERF2, KRTAP9-7, GABRR2, CDC16, ZNF548, ACBD6, MICALL1, SLC22A13, BOD1L1, FBXW9, TARP, OR1Q1, ATP10B, NPIPA8, DUSP14, ZNF22, SOFU1, SYVN1,
A4GNT, SEMA3E, LHFPL2, FA2H, KRTAP9-9, LNC-LBCS, KIR3DL1, ATP5PB, GPSM3, CLEC18A, ZNF112, DOC2A, TAFA4, TCF7L2, PKD2L1, SPECC1L, ADNP, SCGB1C2, PLA2G4E, PKN1, FYCO1, SIPA1L1, ARG2, CD46, CYP4A11,
PFN2, RTN4R, OR10G8, ST3GAL5, MDFIC, SRP68, OR51T1, KRTAP12-1, OR2B8, EPHA3, SFRP4, RNPEPL1, OR9K2, TCEANC, SPAG1, EEF1AKMT3, G6PC1, CD36, MCTS1, DEFB129, UBC, SPRR2D, GALNT9, PLXNC1, NMS,
DPPA2, NUBPL, FUT3, ISG15, WDR64, KRTAP10-5, STIP1, COPS3, RAG2, TET2, OR10K2, DMAC2, GARIN1B, P2RY8, TMEM178A, APOH, OTUB2, OR3A1, TYW2, SERPINA7, PRAMEF11, DLAT, GABRR3, PIK3R6, RPS3,
CYP11B1, PIK3C2G, WDR82, SEPTIN14, OR4C46, GLYATL3, CYP2C19, GLCE, ARPIN-AP3S2, GUCA1C, ZNF770, ZNF605, CHFR, MYO9B, HAUS8, HMGCLL1, CARD6, SLC67A1, MGP, ASCC1, DUSP8, ASXL1, LYST, SBF2, ATPAF2,
TRAPPC6A, WDR7, CASP1, RNF141, RPS27, NICN1, DEFB103A, PRAMEF9, ADAM18, SEPTIN4, GZMA, S100A2, GSTK1, POU5F1B, LGALS12, SLFNL1, ZC3H4, STXBP5L, TAS2R30, TMEM260, RBM25, ARSG, HNRNPCL4, APOBEC1, KRTAP19-1,
USP17L1, CTAGE9, CTAGE6, CLEC4E, KRTAP10-12, SLITRK6, JCAD, AKR1B15, SPDL1, UBE2H, AKR1B10, NCBP1, TSTD2, VAV1, HSD17B3, CEP85L, DNAJB2, ZNF623, KLK2, TNMD, RPL26L1, ZNF317, SRBD1, DUSP13B, MSTN,
IL23A, UGP2, BICDL1, SNX27, LAMTOR3, OR4D10, ARF4, TRIM73, SNRPA, RABIF, SRD5A3, CALCB, SCARA5, MT1HL1, MPP3, VGLL4, TMEM39B, SERPINB8, ARMCX1, HSFX3, RHOJ, LRIF1, CHST11, PEDS1, ENTHD1,
TRIM64C, RNF223, EPHB3, ANGPT1, KLHL8, GPC3, HBZ, EFCAB10, OR10R2, MAGEA9B, GHRL, DNAH8, OCSTAMP, FBXO17, SNRNP200, MARCHF7, MRPS23, BIRC3, PKIB, SERINC1, SP2, UBE2NL, MCTS2, SPSB2, TFDP3,
ATG16L2, WASH8P, FAM110A, MAPK13, PPP1R2C, PRR5L, GTF2IRD2B, PLEKHF2, RAB36, OTUD7A, ARL4D, OR2B6, CHD9NB, MIOX, ODAPH, PTPN6, ATG101, KRTAP22-2, GJD3, PATE4, LRRK1, AQP3, HABP2, KLRC3, ZSCAN5B,
GATB, IFNA5, PVRIG, TRIB1, GSG1, SPMIP11, ARSH, IL22RA2, OR1A1, CBY3, UBAP1L, OR4A16, KDM4C, SATL1, ZNF711, RTF1, HINT1, HTR3E, SYCE1L, ENTREP1, PLEKHG2, HAUS2, LRRC57, SLC35F4, CHRNA6,
SPATA32, DDX51, NOC4L, TMEM272, CLIP4, MAST2, LACTBL1, PACRG, SMU1, PNLIPRP3, NPS, IL21, CA1, MBOAT4, PSORS1C1, SRFBP1, CHAF1A, ADGRE2, SUV39H1, OOSP4B, YIPF1, SCYGR4, CNGA3, IL2RG, OR2F1,
CTIF, STAP1, RUNX2, FLII, UGT2B11, WDPCP, SNX13, PABPC1L2A, FAM167A, USP17L22, USP17L20, CIITA, BAX, ORM2, C1QTNF2, INSL4, CALHM4, SLC15A5, GPSM2, KRT13, ST8SIA5, ASB15, ZMAT2, CR2, TSBP1,
TSPY10, LIMS3, MFF, FBXO28, SLC20A1, USP17L7, RIOK1, FBXO9, KCNJ3, MRPS34, TAS2R1, TRIM75, TTR, SPC24, GLRA2, TRIP12, ITPKC, TAS2R4, DOP1A, TCHHL1, ELK4, CLDN18, ARHGAP9, KRTAP5-11, BCO2,
OR2T4, SCGB1D2, BMAL1, SPATA31C1, OR8J3, SAC3D1, KRTAP7-1, TUBE1, MED6, IGSF23, DAB2, KRTAP9-8, KRTAP9-4, CRTAM, TMPRSS7, ZAN, PCDHGA4, VN1R5, CTCF, OR10A3, KIF23, NECTIN3, PRR19, OR6C76, SAP18,
ZFP37, ST3GAL3, EEF1B2, NDUFS1, NME2, KCNK2, MS4A5, GRAMD1C, KCNK1, ADNP2, OR52I2, TNS4, OR52N2, BUB1, GRM1, PLOD2, SLC47A1, NDUFB4, LRIT3, CSNK2A3, HAUS5, IFNA16, ADAM28, DDIAS, TAS2R3,
OR8K5, AHSP, LZIC, NMNAT1, IRF5, DPYD, FLAD1, USP17L10, DNAJB6, GDPD1, PILRB, CLU, ETS2, IQCK, MSR1, CLEC6A, ARMS2, MRPL41, ABCE1, UNC80, ZNF774, LRRCC1, WFDC12, ZACN, DYNC1H1,
ZNF679, AK4, AIMP1, TMEM87A, INPP1, CLVS1, ABRACL, KMO, KNL1, IQCJ, ZNF586, IFNA21, COL15A1, SGCA, VSIG1, ZNF639, TNFSF13B, C2CD5, RPS4Y2, FAHD2B, FAM114A2, MFAP3, CD160, MPZL3, P2RY14,
FAM174A, GOLGA6L22, GOLGA6L25, ANKRD55, OR4C12, P2RY10, GAPVD1, OTOL1, VPS37B, VDAC3, ANXA9, RRP1B, LCE2C, PDE7A, FNDC9, STX12, HOOK3, ACTR1B, CYP2C9, ACAD9, OR10H3, HTR2B, MXI1, SLCO2B1, EGFL6,
TSPAN13, CASP14, DYRK1A, ZNF365, ZNF234, CMTM8, RNF166, CTU2, FABP9, VIT, KHDC1L, INF2, ZNF614, CSF1, CD84, SCGB2A2, CSDE1, YJU2B, ATP6V0A1, ZGRF1, SMIM29, TMEM217, TMEM217B, WDCP, LTV1,
RPL3, VAMP4, SYCE3, MFAP2, GSDMC, DNAJC27, MAGEA9, SLU7, TSSK1B, DUSP16, GPD2, GPBP1, PFN1, SERPINH1, MGAT5B, CAPN2, CIC, CPA6, CIAO3, BTG2, ZNF154, KIAA0319L, ASB11, ASPRV1, ARL14,
EMC7, BEST4, PGBD4, FMO1, OVCH2, ZNF235, PRR23C, AASDH, ACRV1, ABCA13, MRGPRX2, PRRG4, MAP1LC3A, SNX20, SNX29, NPIPB2, ZNF184, AVEN, SIRT4, HSD17B13, MID2, FAM107B, REP15, TDO2, ASMT,
ACSM2B, DCLRE1A, NHLRC2, NUP133, SPATA24, PBX1, CCT4, COMMD1, DNASE1L3, THAP9, AADAT, SCN3B, NEDD1, MYOCOS, OSGEP, USP8, MAGEB18, TXNDC9, FAM110C, SGCD, GRID2, NAA16, EFHD2, PRAMEF26, OXA1L,
ZNF516, P4HA3, AKR1C2, LMAN2, ILRUN, ACHE, TRIM23, LY6G6F, LY6G6F-LY6G6D, HSBP1, VEPH1, DYNLT1, KLHL22, H2BC13, GREM2, PSMD12, TFCP2, ODAM, FBXO2, CD200R1, ACOT9, GPCPD1, LIPE, CD300E, PDE8B,
PLK1, C4BPB, CLN8, CCDC187, CAPN5, DPY30, CMIP, MLPH, ZPR1, UGT3A1, ZFAND3, CAPN13, RMP64, SMCHD1, POSTN, PLEKHA4, ATP6V0C, BTN3A3, ADH1A, PCDHA9, OR10G4, GNG8, SLC6A17, DNASE1L2, PPDPFL,
OAS2, ZNF681, GMPPB, GOLGB1, CLCA4, WDR70, MYO1D, HSFX2, GADL1, CPED1, CCDC30, CLTB, DDR2, BCAS1, NDUFS6, TMC3, DIO2, EML5, KRT38, CALU, PARP11, FOXD1, ADH1B, PRKCI, SLC25A37,
PLEKHA6, FANCD2, CNKSR2, CTSH, PRKG1, GTF2B, TMEM273, IGFL1, SEPTIN7, MYO1G, CLCA2, TCP10L, ADAM30, KLHDC7B, DKK4, IFI27, PPAN-P2RY11, ZNF662, MGST2, FAM47B, MAPK8IP3, OR2C1, BRIP1, FRMD4A, CLDN14,
MMP24OS, IP6K3, HEPH, SULT1A1, PCOLCE, NUP93, SEC24C, KIF21A, ETNK1, TCAP, ARSF, RPL6, GIT2, SRI, LINC02268, NINJ2, RCVRN, DMTF1, KRT77, NCAN, OSTC, SYNGR1, JUN, PPP1R15A, UXT,
FAM124B, TPRA1, TSC1, ICE2, ADAT1, OR2G3, PIKFYVE, MARCHF6, OR9A2, NRL, PGC, TIPE3, PINX1, FDCSP, OPN3, ATXN1L, ZEB1, SORBS1, GFRAL, FSCN1, TRIM42, GOLGA6L10, ANAPC10, MBNL2, MUC5AC,
ZNF630, PSKH1, IWS1, ZFYVE27, LGSN, FRMD1, ERLIN2, ARHGAP42, UGT2A1, STK25, MYNN, AWAT1, NLRP9, MASP2, FGD2, CGB5, DARS2, ACTL7B, VPS39, PORCN, OR2M5, RCN3, LCE2D, PKD2L2, TRMT1L,
WDR11, OR5D3, LMO3, NFIA, PFAS, C4BPA, KRTAP4-3, FILIP1, RTL1, DTX1, NKX3-2, RHOQ, NADSYN1, GGTLC1, USP28, SETDB2, HPD, CEP15, NABP1, SPATA31G1, TRIM22, APCS, CTDNEP1, CMTR2, HSH2D,
HMMR, FOSB, TSC22D3, OR2T34, SSR4, CELF5, ADCYAP1, SERPINB9, ACSS3, PTOV1, CNOT4, ZNF830, PAX6, CMTR1, LNCOG, SPDYE14, SEC13, HCFC1, DENND1C, MAEA, HYLS1, APPL2, TSR3, GNPTG, FOXN1,
PRDM4, GALM, PACRGL, AHI1, OR2S2, CCKAR, PJA1, BHMT, RPS13, TMEM233, COX7A2, LILRA4, NSMCE2, WASHC5, REDIC1, RIOX1, CRYBB3, AKIRIN2, MED14, COG5, DUS4L-BCAP29, EIF5, KIFC1, KRTAP8-1, JPH2,
TEKTIP1, MADCAM1, ST20-MTHFS, NCOR1, VPREB1, APOC2, ZNF138, THBD, SLC9A7, TBL3, TSPYL5, TMSB15C, AMBN, TNNI3, RPL35A, TNS3, HAPSTR1, KRTAP4-2, TOMT, CCDC169-SOHLH2, OR5T2, SLC46A1, PTBP1, TRIM45, PSTPIP2,
FKBPL, TPT1, SELENOK, INCA1, ISY1-RAB43, OR10Q1, OR2K2, LRRC8C-DT, RIN1, IPMK, WDR91, AMDHD2, GRK6, SLC9B1, CDIP1, CPT1A, SIGMAR1, GALT, GOLGA6A, SSTR1, FCN1, WDR45, SPAG16, DDX28, CLSTN2,
THAP5, OR1J1, ROPN1, CNPY1, LMBR1L, RAPGEF6, NLE1, COPS7A, MCCC1, RFPL1, KCNK7, RPS27A, TLCD3A, CDK2AP2, PURB, GMPS, PSMB2, LGR5, NOL6, SPMIP10, NAV2, GOLGA8K, LMNB2, CLCN3, LSMEM1,
NRDC, ZNF354A, SCOC, ZNF337, DPEP2NB, HMGXB3, ZNF513, LCA5, ITGB6, MAGEA1, CHEK2, ARHGAP32, STPG3, CSAG2, FAM90A23, FAM90A7, FAM90A12, FAM90A11, FAM90A24, FAM90A22, TRIM69, CHMP1B, TYW1, SOD2, SHISA5,
POLA2, PTDSS2, AREG, FAM151A, SLC10A4, UCN, CIMIP7, IPO13, RNASE8, FASTKD4, LRRC31, HOMER1, WDHD1, SLC44A5, POTEB3, CCDC174, RTL6, NAPEPLD, TMEM185A, NKAP, STXBP3, PHC1, ZNF212, SPACA5, MBD4,
PCSK9, PTPN11, KBTBD2, IDI1, ADGRV1, FAHD2A, THOC1, NAGK, LY6D, COQ2, SEC61A1, COA6, NFKBIL1, PEF1, SNAP47, GALNT11, ACP2, BACH2, ZBED3, AQP12A, ABI1, SNUPN, MAP3K10, TCIM, SYN1,
IFT88, PSMD11, OR5D14, MAGEB5, CWC27, GMCL2, SPATA2, RFPL4B, OR13J1, TBC1D22B, ADGRG5, UBALD2, SFTA2, ISCU, ZAR1L, IGFL3, CXCL16, NFKBIB, GALP, CDKL1, PNLIPRP1, DGCR6L, SEMA4C, SIRT2, CD69,
LENG8, OR5AN1, PPP1R3F, TRAK1, GCNT3, ZFAND2A, SPINK7, SLAIN2, FAM9C, KLF4, HELZ, CDK15, YIF1A, CST9, IFIT1B, ATP5PO, GPR132, KRTAP10-11, GPAT2, MORN3, OR6A2, ANGPTL2, CAMKK1, DNAAF3, ASB17,
PIDD1, IZUMO2, MTCL1, SCARB2, RNF112, TARM1, CHST4, DHDDS, SPINT2, TRA2B, SLC30A3, DPP6, ANAPC7, TM7SF2, ZNF512B, RSPH1, NTMT1, EXOC5, TRIM49D2, CSPG5, NDUFV1, CDC42EP1, CCDC200, ANKRD37, ATAD3B,
MOCS2, PADI2, CDH15, WDR90, MBIP, OR9H1, GIPC3, PLET1, ANKRD61, LTB4R2, MAPK15, RBM18, PLAC9, OASL, SIDT1, ESS2, CLEC4M, CT83, DTX3, DMKN, SRP54, NEUROG1, TAF11L3, NDUFB1, CHIC1,
PPP1CC, EIF4EBP2, SV2B, HDAC7, ATP6V1C2, ZNF728, TACR1, CMSS1, TCTN3, MAPK1IP1L, UBR1, CRNKL1, BRINP3, CPXM2, CEACAM18, MOSPD3, RAD18, TXK, KCNF1, APEX1, KRTAP4-5, MS4A4E, RRN3, SSX7, GZF1,
FAM228B, SF3B6, GGACT, FAM186A, AIF1, MYO7A, CHEK1, SPDYE4, ZBTB11, IL31, PPP1CB, FOXK2, MAN2B1, WDR83, PRR23A, RLBP1, CARD18, MANEAL, TLR7, NOL10, MFNG, CHCHD5, AURKAIP1, PCBP2, EYA1

Gene list: FOS
FBJ murine osteosarcoma viral oncogene homolog. The Fos gene family consists of 4 members: FOS, FOSB, FOSL1, and FOSL2. These genes encode leucine zipper proteins that can dimerize with proteins of the JUN family, thereby forming the transcription factor complex AP-1. As such, the FOS proteins have been implicated as regulators of cell proliferation, differentiation, and transformation. In some cases, expression of the FOS gene has also been associated with apoptotic cell death. [provided by RefSeq, Jul 2008] (NCBI Entrez Gene Database, 2353)
Link: https://ncbi.nlm.nih.gov/gene/2353
